nephronophthisis 4
Mus musculus, Alliance of Genome Resources disease annotations

A nephronophthisis that has material basis in mutation in the NPHP4 gene on chromosome 1p36.31.

Identifier: DOID:0111115
Synonyms: juvenile nephronophthisis 4; NPHP4
Parent terms: is a nephronophthisis
Evidence codes: IEA electronic annotation; TAS traceable author statement

Associated genes (1):
- Nphp4 (nephronophthisis 4 (juvenile) homolog (human)): implicated, TAS (Nphp4<nmf192>) PMID:21078623 | implicated via orthology, IEA based on NPHP4 (Hsa)
